Phenotype: abnormal vascular branching morphogenesis
Species: Mus musculus
Database: Mouse Genome Informatics, Mammalian Phenotype annotations of single-gene genotypes
Description: increase, decrease or anomaly in the process by which new vessels sprout off pre-existing vessels
Identifier: MP:0003227
Parent terms: is a abnormal angiogenesis
Child terms with annotated genes: failure of vascular branching (8)

Genes whose perturbation gives this phenotype (27):
- Adgra2 (adhesion G protein-coupled receptor A2): Adgra2<tm1Cjku>/Adgra2<tm1Cjku> PMID:21071672; Adgra2<tm1.2Bstc>/Adgra2<tm1.2Bstc> PMID:21421844
- Aph1a (aph1 homolog A, gamma secretase subunit): Aph1a<tm1.1Bdes>/Aph1a<tm1.1Bdes> PMID:15665098
- Arap3 (ArfGAP with RhoGAP domain, ankyrin repeat and PH domain 3): Arap3<tm1.2Sve>/Arap3<tm1.2Sve> PMID:20978237; Arap3<tm2.1Sve>/Arap3<tm2.1Sve> PMID:20978237
- Baiap2 (brain-specific angiogenesis inhibitor 1-associated protein 2): Baiap2<Gt(XG757)Byg>/Baiap2<Gt(XG757)Byg> PMID:28067313
- Bcas3 (BCAS3 microtubule associated cell migration factor): Bcas3<tm1.1Msin>/Bcas3<tm1.1Msin> PMID:29618843
- C1galt1 (core 1 synthase, glycoprotein-N-acetylgalactosamine 3-beta-galactosyltransferase, 1): C1galt1<tm1Rpmc>/C1galt1<tm1Rpmc> PMID:14745002
- Ccm2 (cerebral cavernous malformation 2): Ccm2<tm1Sbn>/Ccm2<tm1Sbn> PMID:21596842
- Dll4 (delta like canonical Notch ligand 4): Dll4<tm1Jrt>/Dll4<tm1Jrt> PMID:15466159
- Ephx2 (epoxide hydrolase 2, cytoplasmic): Ephx2<tm1Gonz>/Ephx2<tm1Gonz> PMID:24446488
- Fkbpl (FK506 binding protein-like): Fkbpl<tm1(KOMP)Wtsi>/Fkbpl<+> PMID:25767277; Fkbpl<tm1.1(KOMP)Wtsi>/Fkbpl<+> PMID:25767277
- Gipc1 (GIPC PDZ domain containing family, member 1): Gipc1<Gt(OST93079)Lex>/Gipc1<Gt(OST93079)Lex> PMID:16740480
- Hacd2 (3-hydroxyacyl-CoA dehydratase 2): Hacd2<tm1b(EUCOMM)Hmgu>/Hacd2<tm1b(EUCOMM)Hmgu> PMID:36693621
- Meis1 (Meis homeobox 1): Meis1<tm1Ngc>/Meis1<tm1Ngc> PMID:14713950
- Myh9 (myosin, heavy polypeptide 9, non-muscle): Myh9<tm2(GFP/MYH10)Rsad>/Myh9<tm2(GFP/MYH10)Rsad> PMID:20679233
- Myo10 (myosin X): Myo10<tm1d(KOMP)Wtsi>/Myo10<tm1d(KOMP)Wtsi> PMID:29229982
- Nos3 (nitric oxide synthase 3, endothelial cell): Nos3<tm1Unc>/Nos3<tm1Unc> PMID:15016731
- Ptpn12 (protein tyrosine phosphatase, non-receptor type 12): Ptpn12<tm1Mtr>/Ptpn12<tm1Mtr> PMID:17070019
- Ptprj (protein tyrosine phosphatase receptor type J): Ptprj<tm1Taka>/Ptprj<tm1Taka> PMID:12588999
- Runx1 (runt related transcription factor 1): Runx1<tm1Sata>/Runx1<tm1Sata> PMID:10943840
- S1pr1 (sphingosine-1-phosphate receptor 1): S1pr1<tm1Rlp>/S1pr1<tm1Rlp> PMID:22975327
- Sema5a (sema domain, seven thrombospondin repeats (type 1 and type 1-like), transmembrane domain (TM) and short cytoplasmic domain, (semaphorin) 5A): Sema5a<tm1Awp>/Sema5a<tm1Awp> PMID:15743826
- Tek (TEK receptor tyrosine kinase): Tek<tm1Sato>/Tek<tm1Sato> PMID:7596437
- Tie1 (tyrosine kinase with immunoglobulin-like and EGF-like domains 1): Tie1<tm1Sato>/Tie1<tm1Sato> PMID:9683559
- Timp3 (tissue inhibitor of metalloproteinase 3): Timp3<tm1Hest>/Timp3<tm1Hest> PMID:18408187
- Vegfa (vascular endothelial growth factor A): Vegfa<tm2.1Nagy>/Vegfa<+> PMID:14550787
- Wnk1 (WNK lysine deficient protein kinase 1): Wnk1<Gt(OST38262)Lex>/Wnk1<Gt(OST38262)Lex> PMID:19644017
- Zmiz1 (zinc finger, MIZ-type containing 1): Zmiz1<tm1Zsu>/Zmiz1<tm1Zsu> PMID:17967885

Further genes annotated to more specific terms (6):
- Itgb8 (integrin beta 8)
- Mapk7 (mitogen-activated protein kinase 7)
- Adam10 (a disintegrin and metallopeptidase domain 10)
- Ephb4 (Eph receptor B4)
- Crebbp (CREB binding protein)
- Angpt1 (angiopoietin 1)
